regulation of cytokinesis (GO:0032465)
Danio rerio, FishEnrichr library GO Biological Process GeneRIF

Set type: genes linked to the term through PubMed papers that mention both

Genes (10):
- irag2 (inositol 1,4,5-triphosphate receptor associated 2)
- birc5a (baculoviral IAP repeat containing 5a)
- septin9b (septin 9b)
- mid1ip1l (MID1 interacting protein 1, like)
- gpx4a (glutathione peroxidase 4a)
- septin9a (septin 9a)
- aurkb (aurora kinase B)
- cdc14b (cell division cycle 14B)
- gpx4b (glutathione peroxidase 4b)
- plk1 (polo-like kinase 1 (Drosophila))
